Organism: Aspergillus nidulans FGSC A4
Source: Gene Ontology annotations
Aspect: molecular function
Evidence codes: IEA electronic annotation

Genes annotated directly (1):
- spb1 (rRNA methyltransferase spb1): enables, IEA

GO term: rRNA (guanosine-2'-O-ribose)-methyltransferase activity
Catalysis of the reaction: S-adenosyl-L-methionine + rRNA = S-adenosyl-L-homocysteine + rRNA containing 2'-O-methylguanosine.
Identifier: GO:0070039
Synonyms: rRNA (guanosine-2'-O-)-methyltransferase activity
Parent terms: is a rRNA (guanine) methyltransferase activity; is a RNA 2'-O-methyltransferase activity
